PDYN-AS1
Homo sapiens, Enrichr library lncHUB lncRNA Co-Expression

Set type: genes whose expression correlates most with the named gene across public RNA-seq samples
Resource: https://amp.pharm.mssm.edu/lnchub/

Genes (100):
ABHD14A-ACY1, ACADM, ACY1, ADGRF3, AGMAT, AGXT2, AIF1L, AK2, ALDH6A1, AQP2, ARHGAP24, ARMH4, AXDND1, BICDL1, BKGD, CACNA2D4, CASR, CCDC182, CCL23, CDH16, CLCN5, CLCNKA, CLDN10, CLDN19, CLIC5,
CRB2, CRIM1, CRYL1, CTXN3, CYFIP2, CYS1, DCANP1, DUSP9, EGF, EMCN, EMX1, ESRRB, FAM107B, FAM151A, FXYD4, GATM, GFI1, GOLGA8J, GOLGA8M, GOLGA8S, HOGA1, HOXD8, KCNE5, KCNJ1, KL,
LINC02218, LTC4S, MIOX, MS4A3, MS4A4E, MSRA, NMUR1, NPHS1, NPHS2, NPR1, OVCH2, PAQR5, PEPD, PLCL1, PODXL, PPP1R27, PRKN, PRR35, PTH1R, RNF212B, RSPO1, SLC12A1, SLC12A3, SLC13A3, SLC16A12,
SLC16A4, SLC22A13, SLC22A8, SLC34A1, SLC34A3, SLC36A2, SLC5A12, SLC60A1, SLC7A7, SLC9C2, SMTNL2, SRGN, STARD8, TASL, TIFAB, TMEM174, TMEM207, TMEM52B, TMEM72, TNNT2, TNS3, UMOD, UPK3B, USP2, WT1
